# EVX2 (even-skipped homeobox 2)

Organism: Homo sapiens
Source: ChEA3 tissue library, fibroblast
Content: genes co-expressed with the factor in samples of this tissue

Co-expressed genes (300):
RP11-368J22.2, GOLGA2P3Y, TP73, OR7E129P, RP11-81M19.1, AC092646.1, AGGF1P4, TARS2P1, OR11H4, RP11-554D14.1, RP13-977E11.1, RP11-810K23.10, AC016908.1, RP3-492P14.2, PRSS58, OR4A46P, OR52E6, CTD-2343P13.1, USP17L18, OR4C9P, CH507-236L23.4, BECN1P2, RP11-638L3.2, UGT2B25P, ANKRD26P2,
CT45A2, OR10T2, RP11-59E19.3, C7orf33, OR4A43P, ZNF285CP, CRYAA, FNDC3CP, KRTAP10-5, RP4-555N2.4, CTD-2564P9.3, IFNWP18, OR4C14P, IGKV1-37, IGHV3-57, OR4A18P, OR6C74, IGHEP1, RP11-61D1.3, OR1X5P, OR5L2, AC062016.3, RP11-983G14.5, AC016907.2, OR13C8,
RP11-983G14.2, RP11-127H13.1, RP11-589F4.2, OR5M8, AC079776.6, VN1R9P, TRIM43CP, MTCYBP20, RP11-813N20.2, CLDN25, TSPY10, AC012075.1, AP001425.14, AC006022.4, OR7E8P, CCDC166, ANHX, RP1-272E8.2, CYP11B2, RP11-775A1.2, IGHV3-42, OR4K1, CBLN4, OR4V1P, IGHV1OR15-3,
RAC1P8, FAM90A6P, KRTAP12-2, RP11-266I3.9, KRTAP4-6, FAM90A14, MAGEA7P, EIF2AP4, RP11-60C6.3, WBP1LP1, RP11-91K8.4, RP11-500M10.1, MTND2P11, CSHL1, FAM90A5, OR4G1P, DUX4L20, DUX4L22, DUX4L23, DUX4L24, GLYATL3, OR6B2, VN1R96P, RP11-646J21.7, GTF2IP3,
OR7E25P, IL22RA2, SPATA31D2P, MGAT2P2, GCSHP1, OR4D11, CEACAM18, SSU72L2, DUX4L25, OR2M5, GSTA7P, RP11-402P6.15, SLITRK2, REXO1L12P, DSCR4, RP11-438N5.4, GUCA2B, RNASE9, LRIT2, MAGEB16, RP11-368M16.10, HM190170.1, RP11-90K18.1, GHC-602D8.2, OR9A1P,
MTND4P34, TNP2, AC007115.3, CICP18, STATH, OR1G1, RP11-68L18.2, RP11-659P15.2, RP11-321E2.8, MROH2A, SALL4P2, CTC-344H19.6, VN1R5, RP11-314A15.2, THAP12P5, RP11-382F24.1, NKX6-3, NXNP1, CLDN17, GOLGA8CP, RP11-126O22.4, AC079355.1, NIPA2P1, MS4A8, SPPL2C,
SLC38A8, RP11-536C10.20, UGT2A3, PGBP, TRIM49D2, SCGB1D1, OR4D7P, DUX4L35, OR2M4, PTCD2P2, PPP1R26P4, OR9L1P, EXOGP1, NMNAT1P2, FGF3, TGM7, CXCR2P1, RP11-1360M22.2, RP13-266I11.1, RP11-810K23.6, AC073135.8, CICP6, AC069513.1, EIF4BP4, APOBEC1,
TSPY3, FAM47B, AC103564.6, BSNDP4, SIGLEC28P, RP11-294C11.1, OR52M2P, RESP18, CCDC63, RP11-404F10.6, OR2Y1, CCDC187, FOXD4L4, CENPUP1, SLC22A24, TUBA3GP, TCP10L3, SLC9B1P2, GOLGA6B, AC098826.5, DUX4L16, UGT2B26P, MYO5BP2, AGGF1P5, ZDHHC20P4,
GPR6, CLEC19A, PPP1R14BP5, MAGEA11, RP11-342M3.2, PHB1P17, PVALEF, KRABD5P1, TRPC7, MRGPRX4, FAM90A24, POM121L8P, FAM90A27P, CTD-2557P19.4, LRIT1, LCN6, ZNF209P, GGT3P, PRR20C, SFTPA1, TACC1P1, SERPINA4, NLRP13, LIPF, SLC22A8,
KCNK4, CNN2P11, TAS2R62P, RP11-603B13.1, CH507-210P18.3, RP11-119H12.3, SLC2A3P2, OR7E121P, ZNF971P, RP4-614C10.3, RP11-216M21.4, REG1B, RP11-335L23.2, ACTRT1, AC111200.7, TRIML1, OSBPL9P4, MTND5P27, SLC17A3, RP11-203F10.1, RP1-300I2.2, KRT37, GAS2L1P2, RP11-399D15.1, TUBA3C,
CALCA, CYP4F30P, CCNB2P1, OR10AD1, CTC-235G5.2, DRD5P2, CEACAMP3, MTCYBP29, ZNF705EP, WNT1, UBTFL5, KNOP1P5, ADGRE4P, RP11-643A5.1, RP13-359K18.1, RP11-463J7.1, NENFP3, MTND5P34, RP11-536P16.5, RP11-774G5.1, RP11-758H6.1, IGHV1OR15-9, MTCYBP8, RP11-265D19.8, RIOK3P1,
RP11-107P7.2, OR5AQ1P, AF003529.2, RP11-550A9.1, RP11-123G9.1, RP11-521C20.1, CTC-394G3.2, VN1R35P, IGHV3OR16-16, TUBBP11, SAPCD2P4, RP11-323K10.1, OR11H5P, B4GALNT2P1, OR4C11, VN1R66P, DEFB106A, RP5-1025A1.2, RP11-1109M24.15, RBMY1J, OR8A3P, RPS2P25, YRDCP3, RP11-188P8.3, SNX18P14
